# positive regulation of granzyme A production

Organism: Rattus norvegicus
Source: Gene Ontology annotations
Aspect: biological process
Evidence codes: ISO sequence orthology

Any process that activates or increases the frequency, rate or extent of granzyme A production.

Genes annotated directly (1):
- Xcl1 (X-C motif chemokine ligand 1): involved in, ISO

Identifier: GO:2000513
Parent terms: is a positive regulation of production of molecular mediator of immune response; is a regulation of granzyme A production
Regulates: positively regulates granzyme A production
